# EEF2K

Organism: Homo sapiens
Source: miEAA, NPInter precursor

microRNAs (2):
- hsa-mir-99a
- hsa-mir-99b
